Organism: Danio rerio
Source: FishEnrichr library GO Cellular Component 2018
Set type: genes annotated to a Gene Ontology cellular component

Genes (39):
arf6a, atp11a, atp11c, dennd6a, dennd6b, gpr161b, inpp5f, lamp5, pheta2, plekhj1, rab10, rab11a, rab11al, rab11ba, rab11bb, rab11fip3, rab11fip4a, rab11fip4b, rab13, rab25a, rab25b, rassf9, scamp1, scamp2, scamp2l,
scamp3, scamp4, scamp5a, scamp5b, si:ch211-176g13, si:ch211-193c2, si:ch73-111k22, si:dkey-211e20, slc9a6a, slc9a6b, slc9a7, tbc1d12a, tbc1d12b, washc1

Gene set: recycling endosome (GO:0055037)
